microRNA set: GO0001707 mesoderm formation
Species: Homo sapiens
Database: miEAA, miRWalk GO mature

microRNAs (66):
hsa-let-7a-5p hsa-let-7b-5p hsa-let-7d-5p hsa-let-7e-5p hsa-miR-1-3p hsa-miR-100-5p hsa-miR-106b-5p hsa-miR-10a-5p hsa-miR-10b-5p hsa-miR-122-5p hsa-miR-1229-3p hsa-miR-124-3p hsa-miR-128-3p hsa-miR-129-5p hsa-miR-1296-5p hsa-miR-1301-3p hsa-miR-130a-3p hsa-miR-130b-3p hsa-miR-148a-3p hsa-miR-148b-3p hsa-miR-153-3p hsa-miR-155-5p hsa-miR-16-5p hsa-miR-17-5p hsa-miR-181c-5p
hsa-miR-186-5p hsa-miR-18a-3p hsa-miR-18a-5p hsa-miR-192-5p hsa-miR-193b-3p hsa-miR-196a-5p hsa-miR-196b-5p hsa-miR-197-3p hsa-miR-19a-3p hsa-miR-19b-3p hsa-miR-200a-3p hsa-miR-200b-3p hsa-miR-204-5p hsa-miR-20a-5p hsa-miR-21-5p hsa-miR-215-5p hsa-miR-22-3p hsa-miR-25-3p hsa-miR-26b-5p hsa-miR-29a-3p hsa-miR-302c-3p hsa-miR-31-5p hsa-miR-320a-3p hsa-miR-324-3p hsa-miR-324-5p
hsa-miR-331-3p hsa-miR-335-5p hsa-miR-34a-5p hsa-miR-365a-3p hsa-miR-455-3p hsa-miR-484 hsa-miR-504-5p hsa-miR-577 hsa-miR-652-3p hsa-miR-7-5p hsa-miR-744-5p hsa-miR-877-5p hsa-miR-92a-3p hsa-miR-93-3p hsa-miR-93-5p hsa-miR-96-5p
